Progenitor cells, Kidney
Homo sapiens, singleCellBase

Subtypes: Committed nephron progenitors; Forebrain primordium progenitor-like cells; Interstitial progenitors; Muscel progenitors; Progenitor red blood cells (prbc); Vascular progenitors
Papers: Kidney micro-organoids in suspension culture as a scalable source of Human pluripotent stem cell-derived kidney cells | Single-Cell Characterization of Malignant Phenotypes and Developmental Trajectories of Adrenal Neuroblastoma | Single-cell transcriptomics reveals gene expression dynamics of Human fetal kidney development | Single-cell analysis reveals congruence between kidney organoids and Human fetal kidney | Identification of a novel cancer stem cell subpopulation that promotes progression of Human fatal renal cell carcinoma by single-cell RNA-seq analysis
Tissue: Kidney

Markers, PMID 30846463 (5):
- DAPL1 (death associated protein like 1)
- JAG1 (jagged canonical Notch ligand 1)
- LYD1
- PAX2 (paired box 2)
- PAX8 (paired box 8)

Markers, PMID 32946775 (2):
OTX2, EMX2

Markers, PMID 30789893 (2):
FOXD1 GDNF

Markers, PMID 30674341 (2):
MYOD1 MYOG

Markers, PMID 33162821 (6):
- HBA1 (hemoglobin subunit alpha 1)
- HBB (hemoglobin subunit beta)
- HBA2 (hemoglobin subunit alpha 2)
- CA1 (carbonic anhydrase 1)
- AHSP (alpha hemoglobin stabilizing protein)
- HBD (hemoglobin subunit delta)

Markers, PMID 31303547 (1):
- KDR (kinase insert domain receptor)
